Decreased Bone Resorption MP:0004993
Mus musculus, Enrichr library MGI Mammalian Phenotype Level 4 2024

Set type: genes associated with a phenotype
Resource: http://www.informatics.jax.org/

Genes (32):
- Adrb2 (adrenergic receptor, beta 2)
- Ager (advanced glycosylation end product-specific receptor)
- Atp6v0d2 (ATPase, H+ transporting, lysosomal V0 subunit D2)
- Cd47 (CD47 antigen (Rh-related antigen, integrin-associated signal transducer))
- Cd68 (CD68 antigen)
- Clcn7 (chloride channel, voltage-sensitive 7)
- Csf1 (colony stimulating factor 1 (macrophage))
- Esrra (estrogen related receptor, alpha)
- Farp2 (FERM, RhoGEF and pleckstrin domain protein 2)
- Fndc5 (fibronectin type III domain containing 5)
- Gab2 (growth factor receptor bound protein 2-associated protein 2)
- Gpr65 (G-protein coupled receptor 65)
- Hivep3 (human immunodeficiency virus type I enhancer binding protein 3)
- Ifngr1 (interferon gamma receptor 1)
- Il20ra (interleukin 20 receptor, alpha)
- Kl (klotho)
- Lrp5 (low density lipoprotein receptor-related protein 5)
- Lrrk1 (leucine-rich repeat kinase 1)
- Nos2 (nitric oxide synthase 2, inducible)
- Phex (phosphate regulating endopeptidase homolog, X-linked)
- Pmepa1 (prostate transmembrane protein, androgen induced 1)
- Spp1 (secreted phosphoprotein 1)
- Siglec15 (sialic acid binding Ig-like lectin 15)
- Snx10 (sorting nexin 10)
- Src (src proto-oncogene, non-receptor tyrosine kinase)
- Syk (spleen tyrosine kinase)
- Thra (thyroid hormone receptor alpha)
- THUMPD3-AS1
- Tmem64 (transmembrane protein 64)
- Tnfsf11 (tumor necrosis factor (ligand) superfamily, member 11)
- Traf6 (TNF receptor-associated factor 6)
- Tyrobp (TYRO protein tyrosine kinase binding protein)
